# resistance to chemicals: increased (mitoguazone hydrochloride hydrate)

Organism: Saccharomyces cerevisiae S288C
Source: Saccharomyces Genome Database phenotype annotations

Genes whose perturbation gives this phenotype (4):
- TPO1 (polyamine transporter TPO1): overexpression, classical genetics, magnesium-limited synthetic medium PMID:9920864; overexpression, classical genetics, magnesium-limited synthetic medium PMID:11171066
- TPO2 (spermine transporter): overexpression, classical genetics, magnesium-limited synthetic medium PMID:11171066
- TPO3 (spermine transporter): overexpression, classical genetics, magnesium-limited synthetic medium PMID:11171066
- TPO4 (Tpo4p): overexpression, classical genetics, magnesium-limited synthetic medium PMID:11171066

Parent terms: is a resistance to chemicals: increased
